PMC2150790__F9
Homo sapiens, Harmonizome dataset PFOCR Pathway Figure Associations 2024

The signaling pathways activated by N (Pathway Figure Optical Character Recognition, )

Study: PMC2150790
Link: https://pfocr.wikipathways.org/figures/PMC2150790__F9.html
Set type: pathway
Association: protein-pathway associations extracted from figures in published literature
Measurement: association by literature curation

Genes (7):
- ICAM1 (intercellular adhesion molecule 1)
- SRC (SRC proto-oncogene, non-receptor tyrosine kinase)
- CDC42 (cell division cycle 42)
- ERBB2 (erb-b2 receptor tyrosine kinase 2)
- RHO (rhodopsin)
- GRB2 (growth factor receptor bound protein 2)
- CD44 (CD44 molecule (IN blood group))
